Orexin and neuropeptides FF and QRFP bind to their respective receptors
Rattus norvegicus, Reactome, Enrichment Map gene sets

Identifier: R-RNO-389397.1
Note: members projected from human orthologs

Genes (8):
Hcrtr1, Npffr1, Qrfp, Npffr2, Hcrt, Hcrtr2, Npff, Qrfprl
